# Skin - Sun Exposed (Lower Leg) Female 50-59

Organism: Homo sapiens
Source: Enrichr library GTEx Tissues V8 2023
Set type: genes expressed above or below average in a tissue or tissue sample
Resource: https://gtexportal.org/home/

Up-regulated or higher (100):
- AADACL2 (arylacetamide deacetylase like 2)
- ABCA12 (ATP binding cassette subfamily A member 12)
- ACER1 (alkaline ceramidase 1)
- ADGRF2P (adhesion G protein-coupled receptor F2, pseudogene)
- AHNAK2 (AHNAK nucleoprotein 2)
- ALOX12B (arachidonate 12-lipoxygenase, 12R type)
- ALOXE3 (arachidonate epidermal lipoxygenase 3)
- ASPRV1 (aspartic peptidase retroviral like 1)
- C6orf15 (chromosome 6 open reading frame 15)
- CALML5 (calmodulin like 5)
- CASP14 (caspase 14)
- CDSN (corneodesmosin)
- CLDN1 (claudin 1)
- CLEC2A (C-type lectin domain family 2 member A)
- COL17A1 (collagen type XVII alpha 1 chain)
- CTNNBIP1 (catenin beta interacting protein 1)
- CYP4F22 (cytochrome P450 family 4 subfamily F member 22)
- DAPL1 (death associated protein like 1)
- DEGS1 (delta 4-desaturase, sphingolipid 1)
- DLX3 (distal-less homeobox 3)
- DLX5 (distal-less homeobox 5)
- DMKN (dermokine)
- DSC1 (desmocollin 1)
- DSG1 (desmoglein 1)
- DSP (desmoplakin)
- EFNA3 (ephrin A3)
- EPHB3 (EPH receptor B3)
- EPPK1 (epiplakin 1)
- EXPH5 (exophilin 5)
- FAM110A (family with sequence similarity 110 member A)
- FLG (filaggrin)
- FLG2 (filaggrin 2)
- GJB3 (gap junction protein beta 3)
- GSDMA (gasdermin A)
- HOXC12 (homeobox C12)
- HS3ST6 (heparan sulfate-glucosamine 3-sulfotransferase 6)
- IFFO2 (intermediate filament family orphan 2)
- IL36B (interleukin 36 beta)
- IL36RN (interleukin 36 receptor antagonist)
- IL37 (interleukin 37)
- KCNK7 (potassium two pore domain channel subfamily K member 7)
- KLC3 (kinesin light chain 3)
- KLK5 (kallikrein related peptidase 5)
- KLK7 (kallikrein related peptidase 7)
- KLK9 (kallikrein related peptidase 9)
- KLRF2 (killer cell lectin like receptor F2)
- KPLCE (KPRP N-terminal and LCE C-terminal like protein)
- KPRP (keratinocyte proline rich protein)
- KRT10 (keratin 10)
- KRT14 (keratin 14)
- KRT2 (keratin 2)
- KRT80 (keratin 80)
- LAMB4 (laminin subunit beta 4)
- LCE1A (late cornified envelope 1A)
- LCE1B (late cornified envelope 1B)
- LCE1C (late cornified envelope 1C)
- LCE1D (late cornified envelope 1D)
- LCE1E (late cornified envelope 1E)
- LCE1F (late cornified envelope 1F)
- LCE2A (late cornified envelope 2A)
- LCE2B (late cornified envelope 2B)
- LCE2C (late cornified envelope 2C)
- LCE2D (late cornified envelope 2D)
- LCE4A (late cornified envelope 4A)
- LCE5A (late cornified envelope 5A)
- LCE6A (late cornified envelope 6A)
- LGALSL (galectin like)
- LIPM (lipase family member M)
- LY6G6C (lymphocyte antigen 6 family member G6C)
- LYPD5 (LY6/PLAUR domain containing 5)
- MYCL (MYCL proto-oncogene, bHLH transcription factor)
- NIPAL4 (NIPA like domain containing 4)
- NLRP10 (NLR family pyrin domain containing 10)
- PERP (p53 apoptosis effector related to PMP22)
- PKP1 (plakophilin 1)
- PLA2G4E (phospholipase A2 group IVE)
- POF1B (POF1B actin binding protein)
- PSAPL1 (prosaposin like 1)
- RDH12 (retinol dehydrogenase 12)
- RORA (RAR related orphan receptor A)
- SACK1G (scaffolding CK1 anchoring protein G)
- SBSN (suprabasin)
- SDR9C7 (short chain dehydrogenase/reductase family 9C member 7)
- SERPINA12 (serpin family A member 12)
- SERPINB7 (serpin family B member 7)
- SLC46A2 (solute carrier family 46 member 2)
- SYT8 (synaptotagmin 8)
- TGM5 (transglutaminase 5)
- THEM5 (thioesterase superfamily member 5)
- TINCR (TINCR ubiquitin domain containing)
- TMEM45A (transmembrane protein 45A)
- TMEM86A (transmembrane protein 86A)
- TMPRSS13 (transmembrane serine protease 13)
- TRIM35 (tripartite motif containing 35)
- TUFT1 (tuftelin 1)
- UNC93A (unc-93 homolog A)
- WFDC5 (WAP four-disulfide core domain 5)
- XG (Xg glycoprotein (Xg blood group))
- XKRX (XK related X-linked)
- ZNF750 (zinc finger protein 750)
